positive regulation of hepatocyte growth factor receptor signaling pathway (GO:1902204)
Homo sapiens, miEAA, GO Annotations indirect mature

microRNAs (7):
hsa-miR-532-3p, hsa-miR-1260b, hsa-miR-1260a, hsa-miR-1224-3p, hsa-miR-942-5p, hsa-miR-4640-3p, hsa-miR-6887-3p
